Organism: Mus musculus
Source: Gene Ontology annotations (part 7 of 7)
Aspect: cellular component
Further genes annotated only to more specific terms: 5237
Evidence codes: EXP inferred from experiment; HDA high-throughput direct assay; IBA biological aspect of ancestor; IC inferred by curator; IDA direct assay; IEA electronic annotation; IGI genetic interaction; IMP mutant phenotype; IPI physical interaction; ISA sequence alignment; ISO sequence orthology; ISS sequence or structural similarity; NAS non-traceable author statement; TAS traceable author statement

Genes annotated directly: located in, ISS; IEA; ISO, continued:
Rrm2b, Rabep2, Hscb, Hkdc1, Dlec1, Lsg1, Shmt2, Ncbp3, Cpsf7, Ints2, Phlda1, Comt, Xpnpep3, Lrrc25, Eif4ebp3, Spag1, Crbn, Wdr26, Gckr, Cfap95, Xpc, Ccar2, 2310057M21Rik, Pkhd1, Isg20,
Ccdc134, Ildr1, Srpx2, Prag1, Rabac1, Afap1l1, Commd2, Eea1, Babam1, Notch2, Mfap3l, Aftph, Ripor2, Kcne3, Senp1, Rbm3, Chp2, Rexo2, Dlg1, Lage3, Exoc1, Xrcc3, Gpi1, Usp47, Igfbp5,
Prdx2, Bard1, Itgb1bp1, Glrb, Zc3h12d, Strn, Ube2o, Hpca, Uxt, Gstm7, Tyms, Rarb, Dcp1b, Loxl3, Usp50, Naf1, Zfp354c, Cbr3, Nol3, Ppp2r2d, Rd3, Zw10, Ddx10, Xrra1, Lancl1,
Katnb1, Myo9a, Stradb, Rab3gap1, C1qbp, Mblac1, Ddx42, Fmnl3, Ces1g, Ints7, Hdgf, Fam107a, Rnf207, Il1a, Emc9, Ints4, Nebl, Dtwd2, Vps28, Dhx33, Gpd1, Cops4, Aqp1, Tut7, Il36rn,
Bkgd, Sack1c, Wbp2, Elf3, Plekho1, Afg2b, Cops9, Grip1, Cpsf6, Mme, Fam81a, Rbpj, Rp2, Cibar1, Serpinb1a, Ubl5, Erbin, Cfap69, Limd2, Sack1h, Kcnip4, Dhx9, Hnrnpl, Etfbkmt, Srbd1,
Gpn3, Usp46, Bola2, Dctn1, Dym, Setd3, Ccdc92, Nek9, Skic8, Nckap1l, Ankzf1, Gdpd1, Dcdc2c, Fam120a, Emc2, Mecom, Gbp2, Nat8l, Dmap1, Cfap298, Rwdd3, Tbc1d24, Eml3, Lypla1, Hpd,
Bicd2, Fer, Pdcd10, Dph3, Vcpip1, Ubqln4, Zc4h2, Cand1, Sde2, Nol12, Dennd6a, Stab2, Fhl2, Rasef, Pabpc1l, Pin1, Dsg3, Tbck, Hap1, Ankrd13d, Cfap91, Crlf3, Clec11a, Pcsk9, Usp36,
Ppil2, Git1, Dnajb4, Cpne1, Prmt2ip, Sds, Morn4, Mettl3, Atxn1, Larp6, Tff3, Ppp1r13l, Ddx1, Pcid2, Spata18, Nme7, Il10ra, Wapl, Mdm4, Slfn9, Ranbp3, Rin3, Ercc2, Atg101, Rgs2,
BC004004, Rad51c, Atp2b2, Srp68, Bcl2a1a, Babam2, Mrps27, Fam193a, Eps8l2, Atp1a2, Sirt7, Niban1, Mettl6, Mical1, Cfap410, Fyb1, Tnfaip1, Tspoap1, Ppm1h, Armc8, Plscr1, Ccdc8, Pycr3, D7Ertd443e, Naa40,
Obsl1, Gemin8, Aggf1, Ggps1, Srp19, Kitl, Opn3, Alkbh4, Adcy4, Bsn, Ptbp1, Ruvbl2, Pphln1, Trim37, Ttc8, Me1, Cyp1a1, Ddx50, Aldh9a1, Znhit3, Cyren, Smu1, Oas3, Trnt1, Dlk1,
Ap5z1, Smg6, Gas2l3, Fam111a, Carmil3, Banf1, Adk, Kras, Srsf1, Nucb1, Ctbp1, Alkbh3, Top2a, Eif2b4, Ruvbl1, Prcd, Trnau1ap, Ankrd45, Depp1, Eid3, Ino80, Naa38, Pisd, Sra1, Cops2,
Nxnl1, Ets1, Pogz, Hagh, Skp2, Rgs5, Fto, Ric8a, Exoc6, Acbd6, Tdrd3, Atxn7l3b, Arhgef2, Ppp1r9b, Sgsm2, Otulinl, Ipo9, Mypn, Dnph1, Lgals1, Irf8, Zmiz1, Olfm2, Saxo4, Commd3,
Hnmt, Rbm22, Wdr54, Dnajb2, Ankrd17, Bok, Myo16, Bhlha9, Rab8a, Cfap119, Lbh, Dgke, Rxra, Gid8, Akap8l, Irf4, Lurap1, Tmprss13, Eif2d, Eef2kmt, Ralgapa2, Cct5, Gbf1, Mid2, Cby1,
Wnt4, Ilrun, Ddx24, Runx3, Gas6, Camkk2, Trim36, Abcb1a, Phf14, Gstp1, Thoc7, Eps8l3, Krt1, Eml4, Elp6, Gpn1, Scnn1a, Cfap276, Arhgef40, Rnf122, Zkscan3, Anp32a, Endou, Rasal3, Dsg1b,
Rragb, Srms, Gdf15, Tbx5, Lancl2, Dtx3, Sp100, Apob, Hapstr1, Tmem131l, Hmbox1, Psmc5, Dsg2, Hcfc2, Cdca7, Sgsm3, Dixdc1, Zfp746, Commd1, Myc, Elp2, Stambp, Lrp1, Phaf1, Rarg,
Zfp655, Lrrc23, Gsx2, Esrra, Lratd1, Tmem196, Caml, Eif4a3, Ube2n, Dctn3, Spatc1l, Pir, Cct8, Casp8ap2, Usp49, Rnf10, Rfx2, Marchf7, Catip, Macir, Aspa, Helz2, Mucl3, Krt18, Eif2b2,
Dgkd, Fbxw5, Lrsam1, Stk38, Khdrbs1, Ppia, Rbpms, Rac3, Fbxl14, Slc9a1, Inka1, Mif, Cul7, Dync2i2, Nudt9, Adi1, Cracr2a, Nudt16, Cdc37, Egr1, Mplkip, Sack1d, Mcm2, Grk2, Ninl,
Brpf1, Flg2, Il36b, Rbm33, Nmnat2, Tnpo3, Sash1, Pnpt1, Axin2, Rnf187, Cln3, Cpne7, Pnma1, Slc25a17, Mlst8, Pabpn1, Thumpd3, Gdf3, Oosp2, Zup1, Ppm1e, Apeh, Mcrip1, Tmem209, Qrich1,
Jade1, Snap29, Dock10, Cdan1, Spint1, Setd1b, Zbtb49, Wdr45, Cdk19, Ptpn23, Tbc1d17, Pus1, Rab3gap2, Chmp7, Tchp, Bloc1s6, Isg15, Gbp5, Psmg1, Tasl, Tprkb, Ankrd13a, Commd8, Mpst, 4930579G24Rik,
Actrt1, Ccdc120, Rxrb, Hoxa10, Pycr2, Usp12, Spry4, Tex44, Uri1, Opn5, Dbn1, Snx11

Genes annotated directly: located in, IEA (903):
2310022B05Rik, 2310069G16Rik, 4933416I08Rik, Aamp, Aars2, Aarsd1, Aatk, Abca13, Abca14, Abca15, Abca3, Abi1, Abl2, Ablim1, Ablim2, Ablim3, Acap1, Acap2, Acap3, Acnat1, Acnat2, Acot13, Acot2, Acot3, Acot4,
Acot5, Acot6, Actmap, Actrt3, Acy1, Adh1, Adh4, Adh5, Adh6a, Adh6b, Adh7, Agap1, Agr3, Aip, Akap10, Akr1b1, Akr1b7, Akr1b8, Akr1e1, Akt3, Aldh18a1, Aldh1l1, Aldh1l2, Aldh8a1, Alms1,
Alox12b, Alox12e, Aloxe3, Amdhd1, Amer1, Amph, Anapc11, Ank1, Ankhd1, Ankrd34b, Anks1, Anks1b, Aopep, Aox2, Ap3d1, Ap4s1, Api5, Aplp1, Arcn1, Arfgap1, Arfgap2, Arfgap3, Arfgef1, Arfgef2, Arhgap10,
Arhgap22, Arhgap42, Arhgap44, Arhgap5, Arhgdib, Arhgdig, Arhgef16, Arhgef28, Arhgef3, Arhgef4, Arid3a, Arl14ep, Armcx6, Arnt2, Asah2, Asap1, Asap2, Asap3, Asb2, Atg10, Atg12, Atp10a, Atp10b, Atp6ap2, Atp8b2,
Atp8b3, Atp8b4, Atp8b5, Atp9a, Atp9b, Atxn2l, Baat, Baiap2, Banf2, Bbox1, Bbs1, Bbs2, Bbs4, Bbs5, Bbs9, Bcl2l14, Bclaf1, Becn2, Begain, Bin3, Bivm, Blcap, Bmal2, Bmx, Brwd1,
Btnl4, Btnl6, Cables1, Calcoco1, Capns1, Capns2, Capsl, Capza3, Capzb, Caskin2, Cav2, Cbl, Cbr1b, Cc2d2a, Ccdc6, Ccdc62, Ccdc89, Ccndbp1, Cct3, Cct7, Cd163, Cd2bp2, Cda, Cdc34, Cdca7l,
Cdk20, Cdk9, Cdkl1, Cdkl2, Cdkl4, Cenpm, Chmp1a, Chmp2a, Cideb, Cidec, Cisd3, Ckm, Clcn5, Clic6, Clint1, Clip1, Clip3, Clk3, Cnfn, Cnksr2, Cnot1, Cnot10, Cnot11, Cnot4, Cnot8,
Cntf, Cobl, Commd6, Cop1, Cope, Cops7b, Copz1, Cpe, Cpped1, Cptp, Creg1, Creg2, Ctag2, Ctag2l2, Ctnnal1, Ctsd, Ctu1, Ctu2, Cuedc2, Cul9, Cyth1, Dapp1, Dars2, Dbil5, Dbndd1,
Dbndd2, Dcaf7, Dcakd, Ddx19b, Dennd2d, Dennd4b, Dennd6b, Depdc5, Dera, Deup1, Dffa, Dffb, Dglucy, Dhodh, Dhx29, Dmtn, Dnaaf3, Dnaja1, Dnajc5g, Dnase1l2, Dock6, Dok1, Dpf1, Dpys, Dpysl2,
Dpysl4, Drp2, Dtna, Dtx1, Dtx2, Dtx4, Dync1li1, E4f1, Eapp, Ech1, Ecscr, Eef1akmt1, Eefsec, Ehbp1, Ehbp1l1, Ei24, Eif3a, Eif3b, Eif3c, Eif3d, Eif3f, Eif3h, Eif3i, Eif3j1, Eif3j2,
Eif3k, Eif3l, Eif3m, Eif4e1b, Elmo2, Elmo3, Elob, Elobl, Eloc, Emc6, Enah, Engase, Eno3, Enoph1, Enthd1, Epb41l3, Epn1, Eps8l1, Erc2, Erg, Ergic1, Ergic3, Esd, Ewsr1, Exoc3l,
Exosc1, Exosc5, Exosc6, Exosc7, F13a1, Fabp2, Fabp3, Fabp7, Fabp9, Faim, Faiml, Fam110a, Fam110b, Fam114a1, Fam72a, Fanca, Fancc, Fancl, Fbxl20, Fbxl3, Fbxo45, Fchsd2, Fdps, Fem1c, Fer1l6,
Filip1l, Flad1, Fmn2, Fmnl1, Fnbp1, Fndc3b, Foxa2, Fpgt, Fsd1, G2e3, Galk2, Galm, Gapdhs, Gcc1, Gcc2, Gcsam, Gdi2, Ggnbp1, Gipc2, Gk2, Gkn1, Gltp, Gltpd2, Gm17655, Gm35586,
Gm382, Gm5071, Gm62087, Gm63953, Gm63964, Gm8797, Gmeb2, Gnpnat1, Golga3, Golt1a, Golt1b, Gosr2, Got1l1, Gpd1l, Gprasp1, Gpsm3, Gpt, Gramd2a, Gramd2b, Gramd4, Grb10, Gsta3, Gsta4, Gstk1, Gstz1,
Gtf2i, Gucy1a1, Gucy1b2, Gulp1, H1f8, H2bl1, Hal, Harbi1, Hars2, Hcfc1r1, Hdlbp, Herc1, Herc3, Hivep3, Hmgn1, Hnrnpd, Hpgd, Hpgds, Hsd17b1, Hsp90b1, Hspa4, Hspbap1, Hykk, Iars2, Ica1,
Ica1l, Ifi44, Ifi44l, Ift80, Igbp1b, Igfn1, Ikzf1, Il16, Il17re, Il1rn, Ilkap, Inmt, Insm2, Invs, Ipcef1, Ipo11, Ipo13, Ipo8, Ippk, Irak1bp1, Irf2bp2, Itk, Itprid2, Jak3, Josd1,
Kat14, Kbtbd13, Kcnab3, Kcns3, Kctd13, Kif26b, Klhl42, Kpna6, Kpna7, Krt15, Krt6a, Krt6b, Lamb1, Lamtor3, Lamtor5, Lcmt2, Ldha, Ldhb, Lgals7, Lima1, Lpp, Lrig2, Lrrc18, Lrrc51, Lrrfip1,
Lxn, Lyst, Lzts1, M6pr, Magea1, Magea10, Magea13, Magea2, Magea3, Magea4, Magea5, Magea6, Magea8, Mageb11, Mageb16, Mageb2, Mageb3, Mageb5, Mageb5b, Magec2, Maged1, Maged2, Magee1, Magee2, Mageh1,
Map2k4, Map2k5, Map3k14, Map3k2, Mapk1ip1, Matk, Mbp, Mcf2, Mctp2, Mdfi, Med15, Med28, Metap1, Mex3a, Mex3b, Mex3c, Mex3d, Mff, Mfsd2a, Mllt6, Mlph, Mmgt2, Mpg, Mphosph6, Mpp4,
Mppe1, Mri1, Mrm3, Mrpl21, Mrpl33, Mrps21, Mtap, Mthfd1, Mtif3, Mto1, Mtrf1, Mtrf1l, Mtrnr2l7, Muc1, Mvb12a, Mvb12b, Mylip, Myo15b, Myo3b, Myrfl, Naa11, Nacc1, Nat1, Nat2, Nat3,
Nat8f3, Ncaph, Nckap1, Ncoa7, Ndfip1, Neb, Nek2, Nek3, Net1, Neurl1b, Neurl2, Nfatc2ip, Nfe2, Nfkbib, Ngef, Nhlrc1, Nisch, Nkiras1, Nkiras2, Nmral1, Nnmt, Noc4l, Nostrin, Npas2, Npepps,
Npl, Nqo2, Nrap, Nrep, Nrgn, Nscme3l, Nsf, Ntn3, Nucleolin, Nudcd1, Nudt16l2, Nusap1, Nxt1, Obscn, Ogfr, Osbpl1a, Osbpl2, Ostf1, Pabpc5, Paip1, Palm3, Papss1, Pard6b, Pard6g, Parp12,
Parpbp, Pars2, Pbp2, Pcbd2, Pcnt, Pdcd2, Pdcd2l, Pdcd6ip, Pde4d, Pdrg1, Pea15a, Pebp1, Pecr, Peg3, Pfkl, Pfkm, Pgd, Pgk2, Pgls, Pgm1, Pgpep1, Pgr, Phactr4, Phlda3, Phpt1,
Pik3r4, Pkn3, Pla2g12a, Pla2g2d, Plcl1, Plcl2, Pld1, Pld3, Pld4, Plekha4, Plekha5, Plekha8, Plekhb1, Plekhg6, Pmp2, Pmvk, Pno1, Pnpla8, Poldip3, Polr3f, Por, Ppa1, Ppa2, Ppfia1, Ppfia4,
Ppp1r14a, Ppp1r14b, Ppp1r14bl, Ppp1r14c, Ppp1r14d, Ppp6r1, Ppp6r2, Ppp6r3, Prkd3, Prox2, Prrc2a, Prss57, Prtn3, Psapl1, Psmb10, Psmb11, Psmb8, Psmb9, Psmc1, Psmc3, Psmc6, Psmf1, Ptgr2, Ptk2b, Ptpn20,
Ptpn5, Ptprr, Rab10, Rab11fip1, Rab11fip5, Rab12, Rab13, Rab26, Rab27a, Rab27b, Rab32, Rab38, Rab40c, Rab5if, Rab8b, Rabep1, Rabgap1, Rabgef1, Rabggtb, Racgap1, Rai1, Ralgds, Ralgps1, Ralgps2, Ranbp3l,
Rapgef3, Rapgef4, Rapgef6, Rasgrf2, Rassf5, Raver1, Raver2, Rbks, Rbm25, Rbm27, Rbm42, Rbm8a2, Rbp2, Rbp7, Rdh8, Rdm1, Relb, Rer1, Rfk, Rhbdf1, Rhbdf2, Rhoq, Rin2, Rlbp1, Rnaseh1,
Rnasel, Rnf11, Rnf125, Rnf181, Rnf214, Rnf32, Rogdi, Rph3al, Rpl22l1, Rpl32-ps1, Rusc2, S100a14, S100a3, Safb2, Sall4, Samd4, Samd4b, Sap25, Sbk1, Scfd1, Scgn, Scrn1, Sdr9c7, Sec14l5, Sec22b,
Selenos, Septin1, Septin11, Septin12, Septin3, Septin5, Septin6, Serpina3g, Serpinb11, Serpinb12, Serpinb2, Serpinb7, Sez6, Sft2d1, Sft2d2, Sft2d3, Sgk2, Sgk3, Sh2b1, Sh2d1b2, Sh3bp1, Sh3d19, Shank1, Shank2, Shank3,
Shb, Shc1, Siae, Siah3, Sla2, Slc23a3, Slc4a1, Slc7a6os, Slco2a1, Smc4, Smndc1, Smyd3, Snx10, Snx15, Snx16, Snx19, Snx30, Snx5, Snx7, Sp1, Spata17, Spats2l, Spg21, Spr, Sprr1a,
Sprr1b, Sprr2b, Sprr2h, Sprr2k, Sprr3, Sprr4, Spry1, Spsb1, Spsb2, Spsb4, Sptbn2, Sri, Srp14, Srp9, Ssc5d, Sstr2, Ssu72, St13, Stam, Stap2, Stard10, Stard13, Stau2, Stip1, Stk40,
Ston1, Ston2, Stpg1, Strip1, Stx17, Stxbp4, Stxbp6, Sult5a1, Sult6b2, Sumo3, Tagln, Tap1, Tars2, Tbc1d25, Tbc1d4, Tbc1d5, Tbca, Tcl1, Tdrd5, Tec, Tent2, Tescl, Tex14, Tfg, Tfr2,
Tgm5, Thg1l, Thrsp, Thtpa, Tiprl, Tk1, Tm9sf2, Tmed1, Tmed10, Tmed11, Tmed2, Tmed3, Tmed4, Tmed5, Tmed6, Tmed7, Tmed9, Tmem50b, Tmf1, Tnfsf11, Tnip3, Tomm34, Tor3a, Tor4a, Tpi1,
Tpmt, Tpp2, Traf3ip2, Trim80, Trit1, Trmt44, Troap, Trp53inp1, Trp73, Tspyl2, Tssk1, Ttc41, Ttll10, Ttn, Tulp1, Tulp2, Tulp3, Twf1, Txn2, Ubb, Ubc, Ube2e3, Ube2q2l, Ube2z, Ubl4b,
Ubtd2, Uevld, Unc13b, Unc13c, Unc13d, Unc5cl, Unkl, Upb1, Upf3b, Upp1, Upp2, Urm1, Uso1, Usp19, Vasp, Vinac1, Vmac, Vps16, Vps29, Vps36, Vti1a, Vti1b, Was, Wdfy4, Wdr64,
Wipf3, Wmp, Wrap73, Xaf1, Xdh, Yae1d1, Yipf3, Yipf4, Yipf5, Yipf7, Zc3hav1l, Zcchc13, Zfand5, Zfand6, Zfp105, Zfp11, Zfp27, Zfp346, Zfp385a, Zfp39, Zfp62, Zfp667, Zfp708, Zfp712, Zfr,
Zfyve16, Zkscan8, Znfx1

Genes annotated directly: located in, ISO; IEA (45):
Acp6, Actn1, Aipl1, Bak1, Cdkl3, Cherp, Copa, Cpap, Cytip, Dut, Ercc8, Fasl, Fblim1, Fbxl16, Fgfr1op2, Fpr1, Gpr15, Grin3a, Grip2, Hip1, Iars1, Isl1, Lsm5, Lsm7, Marco,
Mars1, Mycbp, Nefh, Nos1, Pck1, Pdlim1, Plcz1, Ryr1, Sigmar1, Slc22a5, Slc2a13, Slc2a4, Sod2, Sod3, Srgap2, Tbx21, Trak2, Trp63, Wls, Zfyve9

Genes annotated directly: is active in, IBA | located in, IEA (221):
Adss2, Afg1l, Ahnak2, Ak6, Ak8, Akap11, Als2cl, Anxa6, Apba1, Aprt, Arap2, Arhgap15, Arhgap27, Arhgef1, Arhgef10, Arhgef10l, Arhgef25, Arhgef37, Arhgef38, Arl3, Arl4a, Arpp19, Aspscr1, Azin2, Bag4,
Bag5, Bicc1, Bspry, Ca7, Calm3, Camk1, Camk1g, Camk2a, Camkk1, Capn8, Capn9, Carhsp1, Ccdc88b, Ccng2, Ccr2, Cdc42bpb, Cdc42ep3, Celf5, Cmya5, Cntrl, Csdc2, Csnk1d, Csnk1g1, Csnk1g3, Cth,
Ddhd1, Dlgap5, Dnajb7, Dnajb8, Dnpep, Dpp3, Dtd2, Dusp3, Dusp8, Dynlt1b, Dynlt3, Eif1a, Eif1ax, Eps15, Espl1, Fars2, Fbp2, Fbxo17, Fbxo27, Fbxo44, Fgd3, Fgd6, Fgf1, Fhod1, Fndc3a,
Frmpd2, Fry, Gas7, Gna12, Gnpda2, Grk4, Grk5, Gsto2, Gstt1, Gstt3, Gstt4, Haao, Hace1, Hecw1, Hecw2, Hexim2, Hint2, Homer3, Hsh2d, Irak1, Irak4, Itsn2, Ivns1abp, Kalrn, Khdc1c,
Khsrp, Kif13a, Kif15, Kif3b, Kif3c, Kynu, Lcp2, Lhpp, Lmcd1, Lrrc1, Lrrk1, Macc1, Map3k12, Mapk11, Mbnl3, Mib1, Mib2, Mknk2, Mlf2, Mocs3, Mpv17l2, Mroh1, Mroh2a, Mroh3, Mroh4,
Mroh5, Mroh7, Mroh8, Mtpn, Myo18b, Myo5c, Nacad, Nadsyn1, Necab1, Nkd1, Npepl1, Nrbp1, Nsun4, Nt5c3b, Nudt4, Otud7a, Pak3, Pak5, Pak6, Paox, Patj, Pcbp3, Pcbp4, Pfas, Pik3c2b,
Pik3ca, Pik3cd, Pim3, Plpbp, Pnck, Ppp1r12b, Ppp1r1c, Prc1, Prkab1, Prune1, Prune2, Pstpip2, Ptpn2, Pum2, Rabggta, Ranbp17, Ranbp6, Rars2, Rassf3, Rmdn1, Rmdn2, Rmnd5b, Rnf144a, Rps6kb2, Rsad1,
S100a8, Samd9l, Sec14l2, Sec23ip, Serpinb8, Sertad2, Sgk1, Sh2d2a, Sh2d4b, Siah1a, Siah1b, Sla, Smap2, Smpd5, Sncb, Sphkap, Stk35, Stk39, Stxbp5, Stxbp5l, Sult1c2, Sult1d1, Sult3a1, Sult3a2, Taok1,
Tbc1d2, Tbce, Tesl1, Tgfbrap1, Tnpo1, Tnpo2, Traf1, Trim43a, Trim43b, Trim43c, Triml1, Trmt5, Uba2, Ubash3a, Ubash3b, Uchl5, Unc45a, Unc45b, Uprt, Zfand2a, Zyx

Genes annotated directly: located in, IEA; ISO (454):
Urgcp, Prkar2a, Cstdc5, Wnt1, Hmgn2, Csta2, Eef1b2, Ghrhr, Commd10, Slc27a1, Cmip, Mtf2, Riok1, Akr1c18, Chek1, Pias4, Fzd10, Gabarapl2, Apaf1, Cblb, Serpinb3a, Cdkn2c, Kit, Cdca8, Ttk,
Prss50, Drc3, Epn2, Ppih, Crnn, Cc2d1a, Cftr, Mettl5, Sh2d1a, Egfr, Prkd2, Psmd10, Ptpn9, Grcc10, Arhgap26, Calr, Hnf4a, Abca12, Arhgef11, Actc1, Dock8, Rybp, Arhgap6, Pdzd2, Arfip2,
Cacnb3, Scyl3, Rpl27rt, Cenpf, Rab6a, Ddx3y, Slc11a2, Fam47e, Sympk, Cotl1, Bin2, Vps37b, Arl8a, Ssb, Exoc4, Snn, Foxo4, Srp54c, Grhpr, Adm, Hsd17b11, Podn, Snf8, Nxf2, Dync1i1,
Stfa3, Actr1a, Cdkn2d, Stfa2l1, Pals1, Flnc, Sprr2e, Emd, Cnrip1, Mtss2, Acsl4, Siva1, Edf1, Tspan1, Zcchc2, Chmp2b, Strn3, Cstdc4, Tyr, Btf3, Rap2c, Acvr2a, Tmem127, Calcrl, Kctd7,
Nfkb2, Stap1, Slit2, Tlr9, Tent4a, Lars1, Tubgcp3, Rps6kc1, Ddn, Afap1l2, Mapre1, Ezr, Ergic2, Lta4h, Prdx6, Eno1, Ciao2a, Txndc17, Hnrnpdl, Stam2, Tyrp1, Pip4k2b, Klhl25, Aagab, Chd3,
Cstdc6, Il1rapl1, Vat1, Fhl1, Dao, Zfp395, Hnrnpr, Ticam2, Aoc3, Cert1, Lratd2, Cops8, Itgb1, Niban2, Fam174c, Abcd1, Prickle3, Pex6, Serpinb1b, Adcy3, Abhd5, Utp15, Hyal2, Gata2, Exosc9,
Sec31a, Ccm2, Hand1, Ubap1, Mertk, Dgcr8, Exosc8, Cript, Serpinb13, Magea14, Mtdh, Snap23, Acvr2b, Tmem250, Aox1, Htr4, Rab40b, Fkbp1b, Eif4a1, Clip2, Chd4, Ankfy1, Drc7, Ldhal6b, Nr3c2,
Ethe1, Nup62, Twist2, Serpinb3d, Dis3, Wrnip1, Lin7c, Thoc1, Sbds, Neil1, Sapcd2, S100a6, Ube2b, Csta3, Phactr1, Adra2c, Serpinb3b, Map9, Cntln, Ppfia3, Meox2, Amacr, Edn1, Dhx35, Tom1l1,
Sparc, Akr1c21, Nolc1, Ndufc2, Trpc6, Ndor1, Arc, Myadml2, Snx4, Stfa2, Bcl2a1b, Jpt1, Dynll1, Cutc, Arhgap17, Ptk6, Strap, Ptpn7, Atf5, P2rx6, Vps26a, Cstb, Lpgat1, Ttc7, Bmp10,
Hepacam, Polr3b, Bbip1, Trip4, Snupn, Casq2, Gstm1, Rrm1, Paics, Eif6, Pgam1, Coro1b, Asb10, Eif2b3, Sacs, Cyld, G3bp1, Txndc2, Rbm14, Cyp26b1, Pin4, Snx2, Cops7a, Trp53bp1, Zfhx3,
Fbxo7, Slc30a2, Txlna, Tmbim6, Moap1, Cdk5rap2, Prss33, Zbtb7a, Pex1, Frmd4a, Sap18, Adra2a, Bcl2a1d, Btbd2, Serpinb6b, Rgs20, Utrn, Mks1, Dync2h1, Qars1, Ppp2r2b, Caskin1, Actr1b, Smim45, Ncoa3,
C1d, Iqgap2, Cacna1g, Prmt3, Ptprm, Ift46, Dnajc2, Cyp27b1, Zfp804a, Ermn, Eif3e, Mlc1, Serpinb1c, Ecd, Pdlim2, Thoc5, Txk, Whrn, Dram1, Lpxn, Osbp, Gstm3, Nosip, Dnajb1, Fzd3,
Trib1, Exosc2, Bcl2a1c, Serpinb3c, Ykt6, Mmp12, Acp1, Nlrc5, Sh3gl1, Slc38a2, Gemin5, Tlr7, Stx16, Mre11a, Commd5, Oas2, Srp72, Riok2, Bambi, Dlc1, Bcl3, Dgkq, Usp32, Sprr2i, Exosc3,
Sfpq, Cltrn, Plcg2, Toe1, Gdi1, Stau1, Cacna1a, Mad2l1bp, Coro1a, Galk1, Pex19, Fzd9, Tlr4, Exosc4, Angel2, Vps25, Treml1, Pdlim4, Papola, Aqp3, Sir2l1, Fank1, Gstm5, Dgkb, Smc2,
Fermt1, Sgta, Dag1, Eif3g, Dusp22, Get4, Ppp1r13b, Gstm2, Krt20, Ndufaf6, Txndc8, Gpsm2, Slc30a3, Csta1, Pink1, Sh3glb2, Chd9, 4930590J08Rik, Ush2a, Dram2, Srprb, 1700009N14Rik, Hadh, Mgrn1, Gm6133,
Tmsb4x, Lrrc7, Snx6, Dpysl3, Mdh1, Idh1, Inpp5e, Ivl, Fzd2, Pfkp, Wnt16, Txnl1, Brms1, Pygb, Gsn, Phf23, Zc3h15, Mtpap, Magea9, Lsm3, Ppp2r5a, Marveld2, Hemk2, Tacc2, Ubiad1,
Gprasp2, Tyk2, Tnfsf13b, Vps33b, Rab3b, Arl8b, Prkar2b, Ubl4a, Rbms3, Arl2bp, Hnrnpu, Plcd4, Polr1c, S100a13, Slc26a7, Bbs7, Mical3, Rab15, Sass6, Aldh1a2, Ptgfr, Eif5, Txlnb, Chchd3, Taf10,
Krt7, Tbc1d10b, Pml, Dip2b, Epb41l4b, Mras, Stc1, Gstm6, Ccs, Nelfb, Abi3, Wdr20, Bcl2l1, Ide, Gpr37, Bach2, Ndfip2, Wipi1, Itpa, Got1, Tlr3, Umps, Ctag2l1, Kpna1, Crygc,
Plek, Fam181a, Rerg, Rdh10

Genes annotated directly: is active in, IBA | located in, ISS; IEA; ISO (285):
Clic4 Ubap2l Shoc2 Rgs7 Sh3bp4 Nudt1 Srpk1 Sult1b1 Birc3 Klhl20 Mefv Cdadc1 Trim31 Dapk3 Phyhip Apobec1 Atg4d Rnf128 Adap2 Klhl24 Spmip9 Lrrc8e Eef1akmt2 Birc7 Arih2
Pus10 Pkp4 Wnk2 Tnks2 Mark2 Jmjd4 Tirap Grap2 Csnk1a1 Itsn1 Itpkc Impdh1 Dusp6 Slk Necab3 Calm1 Mark3 Kif18a Nr0b2 Jup Stk24 Tnfaip8 Rcc1 Hspb2 Ccnd2
Bag3 Plk3 Pik3cg Katnal2 Wnk3 Arl4d Sergef Egln3 Mink1 Enc1 Rufy3 Cdk7 Fbxo9 Cars1 Acsbg1 BC048671 Katna1 Ddx5 Klhl7 Sult2a2 Mmaa Ube2l3 Rps6ka3 Serbp1 Ankle1
Lgals8 Clnk Rptor Kctd5 Rtp4 Nme2 Usp21 Calm2 Jtb Casp6 Card14 Sack1b Stmn2 Hdac10 Blmh Nme3 Zcchc4 Plekhh2 Card11 Dcun1d3 Pkp2 Ints3 Srcin1 Clic1 Brinp1
Shq1 Crym Msto1 Ca2 Gmppb Nlrp6 Parp10 Synj2 Trim34b Acot11 Mkks Ttc12 Gstcd Gab2 Rbpms2 Bdh2 Mmut Nme1 Inca1 Lrrc14 Aanat Arl4c Rnf34 Parp4 Hif1an
Nmi Pcbp2 Ccdc88c Fbp1 Dusp21 Plekha1 Wdr20rt Dnajc21 Ferry3 Trim17 Skap1 Mbtps2 Sdcbp2 Alkbh8 Ttll12 Arrdc3 Dus2 Phlpp2 Sbf1 Cops5 Tnks Rnf217 Dact1 Pabir1 Ptpa
S100a1 Pi4ka Reps2 Dyrk3 Cluh Rnf182 Ubap2 Tti1 Rgs12 Ccnd3 Hspb9 Ppp1r12c Dcun1d2 Hspb6 Cdk4 Igf2bp2 Atcay Nell1 Pik3c2a Ftsj1 Nlrp10 Rmdn3 Traf4 Wdr6 Dnajc9
Srpk3 Jmjd6 Mark4 Stard9 Nudt3 Bcdin3d Rmnd5a Gna11 Vrk1 Xpo5 Zcchc3 Recql4 Bzw2 Myo1d Mapk15 Lrrc8d Clic3 Myo1a Myo5b Klhl1 Kif16b Pnpla1 Tifa Gnai2 Stk26
Endov Ubxn6 Dusp7 Trim34a Fbxo6 Trim69 Rnf144b Dnajc12 Sult1a1 Hspb3 Parp9 Kif18b Rita1 Dcun1d1 Ugp2 Abhd14b Bap1 Hnrnpk Mark1 Map4k5 Mturn Ilk Cnep1r1 Ube2d1 Impdh2
Mapkbp1 Uba1 Dcaf8 Pja2 Tollip Dhx36 Anks6 Ak9 Rnf126 Taok3 Metap2 Egln1 Airim Tnik Ppp1r12a Drg2 Herc2 Abtb1 Cmtr2 Elp4 Lrch1 Ulk3 Vrk3 Nsun2 Tpd52
Tbcc Prr11 Hspb8 Tesk1 Ppp6c Xpo4 Dmwd Whamm Gskip Jmjd7 Fscn1 Fbxo10 Tdp2 Sephs2 Ca3 Katnal1 Rnf130 Xpo7 Cdc123 Dnm2 Sult2a1 Nkd2 Arih1 Mbnl2 Nck2
Rffl Nedd9 Cst11 Cdin1 Sephs1 Rps6ka5 Pask Ywhaz Mtmr12 Arap1

Genes annotated directly: is active in, IBA | located in, IEA; ISO (172):
Grb14, Pdcl, Qdpr, Gadd45a, Ctps2, S100a9, Dusp10, Mt3, Pttg1ip, Ssh1, Ptp4a2, Rars1, Mtmr10, Shtn1, Chodl, Xpo1, Trmt112, Pih1d1, Cdk6, Prdm11, Sult2a3, Wwp1, AA986860, Nfkbie, Uba6,
Mvp, Sult2a7, Phlpp1, Ahnak, Adrm1b, Gch1, Csnk1e, Cdc42ep2, Ttc17, Anxa4, Mphosph8, Mcc, Rbfox2, Myh8, Msmp, Tstd1, Skor2, Adgrv1, Cdc42bpg, Xpot, Plk2, Fpgs, Gan, Stox1, Cryab,
Naa80, Mtmr11, Kif13b, Gle1, Rps6kb1, Ago4, Eif5b, Ccdc184, Ccdc125, Hspb7, Isoc2a, Mthfsl, Map3k10, Igf2bp3, Dzip3, Trim12c, Rnf167, Ptpn3, Cdc16, Lgmn, Vwce, Rufy2, Ttbk1, Pskh1, Gchfr,
Fbxo2, Prxl2a, Rnps1, Plekha2, Cdk2, Gm5849, Mthfs, Mylk2, Gmppa, Dyrk4, Nccrp1, Mapkapk3, Arhgef5, Ywhaq, Sult2a5, Sdcbp, Trip6, Cdkn1c, Trim63, Mpdz, Nrip2, Odad4, Ropn1l, Lrrc8b, Per1,
Trp53i13, Rps6ka1, Stk11ip, Llgl2, Kif14, Sult2a4, Ola1, Tnni3k, Csnk2b, Srr, Csnk1g2, Skp1, Pym1, Eprs1, Vps4b, Lrrc8c, Iscu, Gadd45b, Sart3, Arhgap29, Eef1g, Trim5, Naa16, Sfrp4, Tubb1,
Pxmp2, Stk25, Kif20b, Mapk12, Trim30d, Cdc42bpa, Fbxo11, Tubb5, Cdc27, Cnbp, Uckl1, Anxa3, Mmachc, Cd74, Cdh2, Arhgap18, Tln2, Lmln, Nudc, Ptpn4, Hspa1b, Serpinb6c, Arhgap19, Cmpk1, Isoc2b,
Adap1, Hook2, Dock1, Ppp1cc, Plk5, Map3k13, Kif2a, Bzw1, Birc2, Ago3, Cdkn2b, Arhgap1, Capn1, Ip6k3, Necab2, Dnm3, Arhgef12, Ctps1, Crk, Phyhipl, Ocrl, Trim30c

Genes annotated directly: located in, ISS; IEA (104):
Rnf216, Rae1, Kprp, Ddx19a, Ppp2r5b, Trim47, Bhlhb9, Mtr, Thop1, Fbxl4, Hmgcs1, Dusp13a, Tbcd, Mast4, Ppfia2, Usp48, Ahcy, Cfap300, Rnf25, Tktl1, Cct6a, Arhgef9, Aktip, Ctnna1, Ube2q2,
Lrch3, Ptges3, Map2k6, Arhgef18, Tonsl, Srsf7, Sec31b, Usp44, Otub1, Cfap36, Faf2, Ptges2, Gm13889, Csde1, Spry3, Gsr, Cct6b, Zfp622, Gucy1b1, Ttf2, Fuz, Gbp3, Xpo6, Rint1, Pdzrn3,
Haus1, Cbr1, Nsun6, Eya4, Cryl1, Gbp4, Septin10, Cse1l, Plcd3, Iqsec3, Six1, Exd1, Cdc20b, Snx20, Syt2, Hspa4l, Skic2, Madd, Aldh1a7, Zfp593, Trib2, Cxxc5, Zfp277, Reg3g, Srsf3,
Bpifb4, Secisbp2, Pcyt1b, Mtrr, Dnaaf19, Nit2, Ddt, Cabp5, Ddx59, Thap4, Mcts2, Rabepk, Gtpbp1, Traip, Camta1, Eif5a2, Cnot6, Il18, Samm50, Pik3r5, Ptprh, Psmc4, Sat2, Btbd6, Hgh1,
Efhb, Chaf1b, Ddx20, Unc13a

Genes annotated directly: is active in, ISO | located in, ISS; IEA; ISO (17):
- Crebbp (CREB binding protein)
- Dcaf12 (DDB1 and CUL4 associated factor 12)
- Ecsit (ECSIT signalling integrator)
- Eif2a (eukaryotic translation initiation factor 2A)
- Fadd (Fas associated via death domain)
- Ifit2 (interferon-induced protein with tetratricopeptide repeats 2)
- Ifit3 (interferon-induced protein with tetratricopeptide repeats 3)
- Map3k5 (mitogen-activated protein kinase kinase kinase 5)
- Mettl2 (methyltransferase 2, methylcytidine)
- Naa30 (N(alpha)-acetyltransferase 30, NatC catalytic subunit)
- Prkg1 (protein kinase, cGMP-dependent, type I)
- Rab29 (RAB29, member RAS oncogene family)
- Sars1 (seryl-tRNA synthetase 1)
- Sav1 (salvador family WW domain containing 1)
- Sesn2 (sestrin 2)
- Xrcc4 (X-ray repair complementing 4)
- Zbtb8os (zinc finger and BTB domain containing 8 opposite strand)

Genes annotated directly: is active in, IBA; ISO | located in, ISS; IEA; ISO (20):
Arrb2, Card9, Dusp1, Eif2ak2, Gnai1, Ikbke, Map4k4, Mob1b, Osgep, Pak2, Pkm, Ppp3cb, Prkra, Ptpn11, Sec14l1, Smurf1, Tarbp2, Tbk1, Traf6, Ywhab

Genes annotated directly: is active in, IEA; ISO | located in, IEA (10):
- Dhx16 (DEAH-box helicase 16)
- Fbxw8 (F-box and WD-40 domain protein 8)
- Frk (fyn-related kinase)
- Gmeb1 (glucocorticoid modulatory element binding protein 1)
- Lck (lck proto-oncogene, Src family tyrosine kinase)
- Map3k7 (mitogen-activated protein kinase kinase kinase 7)
- Rasa1 (RAS p21 protein activator 1)
- Rbx1 (ring-box 1)
- Smad6 (SMAD family member 6)
- Strn4 (striatin, calmodulin binding protein 4)

Genes annotated directly: is active in, IBA | located in, ISO (55):
1700001O22Rik, Actr5, Agbl5, Apod, Arg1, Arhgap4, Cass4, Cdc7, Cilk1, Cyp2d10, Cyp2d11, Cyp2d26, Cyp2d34, Cyp2d9, Dspp, Fgf18, Gadd45g, Gphn, Gtpbp3, Herc6, Kctd17, Lin28b, Nell2, Oaz1, Parg,
Pbld1, Pbld2, Ppp3cc, Ptp4a3, Rasl2-9, Rcbtb1, Rtp3, S100a7a, Serpinb6e, Serpinb9c, Serpinb9h, Skil, Spop, Spopfm3, Spx, Sult2a6, Sult2a8, Tdpoz1, Tdpoz2, Tdpoz3, Tdpoz4, Tdpoz5, Tdpoz8, Timcc, Trim15,
Trim44, Trim68, Wdr72, Zc3h14, Zmynd8

Genes annotated directly: is active in, IBA | located in, ISS; IEA (28):
Akr7a5 Apbb3 Atg4a Atg4c Ca1 Clic5 Gdpgp1 Gpn2 Haus8 Henmt1 Hlcs Isyna1 Kntc1 Ksr2 Nars1 Nlrp9a Nlrp9c Nudt10 Nudt11 Ogfod1 Pcmtd1 Pcmtd2 Ppp2r1a Prrc1 Tex19.2
Tsr3 Vps39 Wars1

Genes annotated directly: is active in, IBA; IEA; ISO | located in, ISS; IEA; ISO (6):
Ipo4, Pak4, Plcb3, Psmb1, Smurf2, Ubr4

Genes annotated directly: is active in, ISO | located in, ISS; IEA (5):
- Bcat1 (branched chain aminotransferase 1, cytosolic)
- Fem1al (fem-1 homolog A like)
- Usp5 (ubiquitin specific peptidase 5 (isopeptidase T))
- Fem1a (fem 1 homolog a)
- Socs2 (suppressor of cytokine signaling 2)

Genes annotated directly: is active in, IEA; ISO | located in, ISS; IEA; ISO (19):
- Blvrb (biliverdin reductase B)
- Dpp8 (dipeptidylpeptidase 8)
- Ep300 (E1A binding protein p300)
- Neurl3 (neuralized E3 ubiquitin protein ligase 3)
- Psma1 (proteasome subunit alpha 1)
- Psma3 (proteasome subunit alpha 3)
- Psma5 (proteasome subunit alpha 5)
- Psma7 (proteasome subunit alpha 7)
- Psmb2 (proteasome (prosome, macropain) subunit, beta type 2)
- Psmb3 (proteasome (prosome, macropain) subunit, beta type 3)
- Psmb4 (proteasome (prosome, macropain) subunit, beta type 4)
- Psmb5 (proteasome (prosome, macropain) subunit, beta type 5)
- Psmb6 (proteasome (prosome, macropain) subunit, beta type 6)
- Psmb7 (proteasome (prosome, macropain) subunit, beta type 7)
- Tax1bp1 (Tax1 (human T cell leukemia virus type I) binding protein 1)
- Usp25 (ubiquitin specific peptidase 25)
- Usp38 (ubiquitin specific peptidase 38)
- Wdr48 (WD repeat domain 48)
- Yars1 (tyrosyl-tRNA synthetase 1)

Genes annotated directly: is active in, IBA | located in, ISS; ISO (14):
Disp3, Dynlrb1, Gas2l2, Gla, Glyctk, Gys2, Mob4, Mt1, Mt2, Mtmr3, Myo1b, Srarp, Tpd52l1, Tpd52l2

Genes annotated directly: is active in, ISO (12):
- Ang4 (angiogenin, ribonuclease A family, member 4)
- Ang6 (angiogenin, ribonuclease A family, member 6)
- Gzmd (granzyme D)
- Gzmc (granzyme C)
- Slmap (sarcolemma associated protein)
- Ang5 (angiogenin, ribonuclease A family, member 5)
- Gzmg (granzyme G)
- Ang3 (angiogenin, ribonuclease A family, member 3)
- Gzme (granzyme E)
- Gzmf (granzyme F)
- Ang2 (angiogenin, ribonuclease A family, member 2)
- Gzmn (granzyme N)

Genes annotated directly: located in, ISO; ISS; IEA (15):
Wdr77, Telo2, Dnajc17, Ppp4r4, Syt1, Brip1, Mycbpap, Srp54a, Rragd, Nod1, Rab3ip, Brsk1, Rraga, Prdx1, Lsm6

Genes annotated directly: is active in, IBA; IEA; ISO | located in, ISS; IEA (4):
Kcmf1, Kpnb1, Oxsr1, Uba7

Genes annotated directly: is active in, IBA; IEA; ISO | located in, IEA (4):
- Traf5 (TNF receptor-associated factor 5)
- Wwc2 (WW, C2 and coiled-coil domain containing 2)
- Pik3cb (phosphatidylinositol-4,5-bisphosphate 3-kinase catalytic subunit beta)
- Klhl6 (kelch-like 6)

Genes annotated directly: located in, IEA; ISS; ISO (14):
- Crmp1 (collapsin response mediator protein 1)
- Kcnab1 (potassium voltage-gated channel, shaker-related subfamily, beta member 1)
- Kcnab2 (potassium voltage-gated channel, shaker-related subfamily, beta member 2)
- Dpyd (dihydropyrimidine dehydrogenase)
- Ddit4 (DNA-damage-inducible transcript 4)
- Mvk (mevalonate kinase)
- Nxf1 (nuclear RNA export factor 1)
- Camkmt (calmodulin-lysine N-methyltransferase)
- Copb1 (coatomer protein complex, subunit beta 1)
- Rbm8a (RNA binding motif protein 8a)
- Eif4e2 (eukaryotic translation initiation factor 4E member 2)
- Sh3gl2 (SH3-domain GRB2-like 2)
- Ptgr1 (prostaglandin reductase 1)
- Appl1 (adaptor protein, phosphotyrosine interaction, PH domain and leucine zipper containing 1)

Genes annotated directly: is active in, ISO | located in, IEA (4):
Rnf39, Rnf7l, Tank, Upf3a

Genes annotated directly: located in, ISS; ISO (33):
Adam8 Ahcyl1 Arhgef15 Calcoco2 Catsperz Ccl3 Cel Cerk Cndp2 Crebrf Cxadr Dcdc2a Emc8 Flna Lrrc9 Lst1 Map1lc3a Mef2c Morc2a Pde4dip Pdgfb Podxl Ramp2 Rnf213 Rtkn2
Sgip1 Simc1 Tfpt Tnk2 Trp53bp2 Trp53rkb Uhmk1 Vstm2l

Genes annotated directly: is active in, IBA; ISO | located in, IEA; ISO (6):
Arrb1, Caprin1, Fasn, Nck1, Rigi, Rock2

Genes annotated directly: is active in, ISO | located in, IEA; ISO (6):
Malt1 Stard4 Sos1 Sqstm1 Eif2s2 Ern1

Genes annotated directly: is active in, ISS; IEA; ISO | located in, ISS; IEA (5):
- Fbxo31 (F-box protein 31)
- Rnh1 (ribonuclease/angiogenin inhibitor 1)
- Smyd5 (SET and MYND domain containing 5)
- Trmt1 (tRNA methyltransferase 1)
- Tssc4 (tumor-suppressing subchromosomal transferable fragment 4)

Genes annotated directly: is active in, IBA | located in, IEA; ISS; ISO (18):
Ak5, Apip, Atg7, Cbs, Farsa, Gars1, Gsto1, Hexim1, Kars1, Lap3, Nt5c3, Padi1, Padi2, Padi3, Padi4, Ripk2, Siah2, Vipas39

Genes annotated directly: located in, IEA; ISS (8):
Nt5c1b, Hars1, Farsb, Kpna3, Ddit4l, Nt5c1a, Parn, Exoc5

Genes annotated directly: is active in, IEA; ISO (12):
Cgas Cul4a Rc3h2 Tab2 Ubl7 Irs2 Nt5c2 Tab1 Fbxo28 Lats1 Kctd10 Gzma

Genes annotated directly: located in, ISS; ISO; IEA (6):
- Xpnpep1 (X-prolyl aminopeptidase (aminopeptidase P) 1, soluble)
- Dusp12 (dual specificity phosphatase 12)
- Epha4 (Eph receptor A4)
- Atxn10 (ataxin 10)
- Bnip3 (BCL2/adenovirus E1B interacting protein 3)
- Spred1 (sprouty protein with EVH-1 domain 1, related sequence)

Genes annotated directly: is active in, IBA | located in, ISO; IEA (12):
- Agap2 (ArfGAP with GTPase domain, ankyrin repeat and PH domain 2)
- Bnip2 (BCL2/adenovirus E1B interacting protein 2)
- Boll (boule homolog, RNA binding protein)
- Brap (BRCA1 associated protein)
- Cad (carbamoyl-phosphate synthetase 2, aspartate transcarbamylase, and dihydroorotase)
- Cartpt (CART prepropeptide)
- Casp9 (caspase 9)
- Ensa (endosulfine alpha)
- Ibtk (inhibitor of Bruton agammaglobulinemia tyrosine kinase)
- Prkab2 (protein kinase, AMP-activated, beta 2 non-catalytic subunit)
- Rasd1 (RAS, dexamethasone-induced 1)
- Spg11 (SPG11, spatacsin vesicle trafficking associated)

Genes annotated directly: is active in, IBA; ISO | located in, IEA (4):
Trim30b Uchl4 Uchl3 Kbtbd2

Genes annotated directly: is active in, IBA | located in, ISO; ISS; IEA (8):
Camk1d, Nlrp12, Nmd3, Asrgl1, Caprin2, Btg1, Naa25, Spast

Genes annotated directly: is active in, IBA; ISO (4):
- Nlrp4a (NLR family, pyrin domain containing 4A)
- Nlrp4b (NLR family, pyrin domain containing 4B)
- Nlrp4c (NLR family, pyrin domain containing 4C)
- Nlrp4e (NLR family, pyrin domain containing 4E)

Genes annotated directly: is active in, ISO | located in, ISO (4):
Acat2, Ifi207, Ifit1bl1, Mndal

Genes annotated directly: colocalizes with, ISO | located in, ISO (4):
Oas1c Oas1e Oas1f Oas1h

Shown not to apply (6):
- Prm1 (protamine 1)
- Pm20d2 (peptidase M20 domain containing 2): is active in, IBA
- Prm2 (protamine 2): located in, IDA PMID:8185929
- Prxl2b : colocalizes with, IDA (part of axon; part of white matter) PMID:20950588
- Tdp1 : located in, IDA PMID:17948061
- Rbfox3 : located in, IDA PMID:21747913

Complexes and other annotated entities (23):
- 40S cytosolic small ribosomal subunit: located in, NAS PMID:25901680
- 60S cytosolic large ribosomal subunit: located in, IDA PMID:36517592
- 60S cytosolic large ribosomal subunit, striated muscle variant: located in, NAS PMID:36517592
- 60S cytosolic large ribosomal subunit, testis-specific variant: located in, IDA PMID:36517592
- AIM2 inflammasome: located in, NAS PMID:20351693
- C9orf72-SMCR8 complex: located in, NAS PMID:27617292
- Caspase-2 complex: located in, NAS PMID:28432080
- Caspase-8 complex: located in, NAS PMID:16630894
- ERF1-ERF3 translation release factor complex, Gspt1 variant: located in, NAS PMID:16777602
- ERF1-ERF3 translation release factor complex, Gspt2 variant: located in, NAS PMID:16777602
- NLRP1a inflammasome: located in, NAS PMID:25879281
- NLRP1b inflammasome, allele-1 variant: located in, NAS PMID:25879281
- NLRP1b inflammasome, allele-2 variant: located in, NAS PMID:25879281
- NLRP1b inflammasome, allele-3 variant: located in, NAS PMID:25879281
- NLRP1b inflammasome, allele-5 variant: located in, NAS PMID:25879281
- NLRP3 inflammasome: located in, NAS PMID:28263976
- Nuclear cap-binding complex: located in, NAS PMID:19648179
- Nuclear export complex Frat2-Gsk3b: located in, ISS
- Nuclear export complex Frat3-Gsk3b: located in, ISS
- SLBP-SLIP1 complex: located in, NAS PMID:23286197
- TRAPP II complex: located in, NAS PMID:27066478
- TRAPP III complex: located in, NAS PMID:27066478
- Vcp-Nsfl1c AAA ATPase complex: located in, NAS PMID:14988733

GO term: cytoplasm
The contents of a cell excluding the plasma membrane and nucleus, but including other subcellular structures.
Identifier: GO:0005737
Parent terms: is a cellular anatomical structure; part of intracellular anatomical structure
Child terms with annotated genes: cytoplasmic ubiquitin ligase complex (18); protein phosphatase type 1 complex (22); cytoplasmic exosome (RNase complex) (14); cytoplasmic cyclin-dependent protein kinase holoenzyme complex (2); phagophore assembly site (38); polkadots (2); mitochondrion (1989); vacuole (755); endoplasmic reticulum (2084); endoplasmic reticulum-Golgi intermediate compartment (117); Golgi apparatus (1604); cytosol (4562); eukaryotic translation initiation factor 2 complex (6); eukaryotic translation initiation factor 2B complex (5); eukaryotic translation initiation factor 3 complex (15); eukaryotic translation elongation factor 1 complex (3); nascent polypeptide-associated complex (3); cytoplasmic microtubule (132); neurofilament (13); cell cortex (367); acetolactate synthase complex (1); phosphorylase kinase complex (5); protein farnesyltransferase complex (2); Rab-protein geranylgeranyltransferase complex (4); phenylalanine-tRNA ligase complex (2); sulfate adenylyltransferase complex (ATP) (1); eukaryotic translation initiation factor 4F complex (10); sarcoplasm (101); glutamate-cysteine ligase complex (2); translation release factor complex (3); membrane coat (102); SNARE complex (48); SCAR complex (11); PAN complex (2); cytoplasmic vesicle (2322); N-terminal protein acetyltransferase complex (11); G-protein beta/gamma-subunit complex (2); mitochondrial cloud (1); Atg12-Atg5-Atg16 complex (6); proteasome storage granule (2); methylosome (14); pICln-Sm protein complex (6); SMN-Sm protein complex (17); Scrib-APC-beta-catenin complex (3); keratohyalin granule (4); cytoplasmic ribonucleoprotein granule (275); UFD1-NPL4 complex (2); microbody (158); glycogen granule (8); RAVE complex (3); contractile muscle fiber (268); multi-eIF complex (2); translation initiation ternary complex (1); tricarboxylic acid cycle heteromeric enzyme complex (13); electron transfer flavoprotein complex (3); perinuclear region of cytoplasm (907); signal recognition particle (23); Ski complex (3); germ plasm (26); yolk (1)
